PMC5868815 F3
Homo sapiens, Enrichr library PFOCR Pathways 2023

Study: PMC5868815
Set type: genes read from a pathway figure of a published paper
Resource: https://pfocr.wikipathways.org/

Genes (33):
- EGF (epidermal growth factor)
- MAPK1 (mitogen-activated protein kinase 1)
- GSK3B (glycogen synthase kinase 3 beta)
- CDKN1A (cyclin dependent kinase inhibitor 1A)
- NRG1 (neuregulin 1)
- MTOR (mechanistic target of rapamycin kinase)
- BAD (BCL2 associated agonist of cell death)
- SHC4 (SHC adaptor protein 4)
- MAPK10 (mitogen-activated protein kinase 10)
- ERBB4 (erb-b2 receptor tyrosine kinase 4)
- BRAF (B-Raf proto-oncogene, serine/threonine kinase)
- KRAS (KRas proto-oncogene, GTPase)
- NRG2 (neuregulin 2)
- CRK (CRK proto-oncogene, adaptor protein)
- NRG4 (neuregulin 4)
- EGFR (epidermal growth factor receptor)
- JUN (Jun proto-oncogene, AP-1 transcription factor subunit)
- ABL2 (ABL proto-oncogene 2, non-receptor tyrosine kinase)
- SRC (SRC proto-oncogene, non-receptor tyrosine kinase)
- MYC (MYC proto-oncogene, bHLH transcription factor)
- ERBB3 (erb-b2 receptor tyrosine kinase 3)
- PRKCB (protein kinase C beta)
- MAP2K4 (mitogen-activated protein kinase kinase 4)
- PTK2 (protein tyrosine kinase 2)
- NRG3 (neuregulin 3)
- ERBB2 (erb-b2 receptor tyrosine kinase 2)
- GRB2 (growth factor receptor bound protein 2)
- PAK2 (p21 (RAC1) activated kinase 2)
- SOS1 (SOS Ras/Rac guanine nucleotide exchange factor 1)
- GAB1 (GRB2 associated binding protein 1)
- EREG (epiregulin)
- NCK2 (NCK adaptor protein 2)
- AR (androgen receptor)
